mitogen-activated protein kinase kinase binding (GO:0031434)
Mus musculus, miEAA, GO Annotations indirect mature

microRNAs (58):
- mmu-let-7b-5p
- mmu-miR-1195
- mmu-miR-129-5p
- mmu-miR-149-5p
- mmu-miR-15a-5p
- mmu-miR-17-5p
- mmu-miR-181a-5p
- mmu-miR-18a-5p
- mmu-miR-18b-5p
- mmu-miR-1955-3p
- mmu-miR-1958
- mmu-miR-1983
- mmu-miR-19b-3p
- mmu-miR-2183
- mmu-miR-21a-5p
- mmu-miR-223-3p
- mmu-miR-224-5p
- mmu-miR-24-2-5p
- mmu-miR-24-3p
- mmu-miR-296-3p
- mmu-miR-297a-5p
- mmu-miR-298-5p
- mmu-miR-301b-3p
- mmu-miR-3070-2-3p
- mmu-miR-3070-3p
- mmu-miR-3084-3p
- mmu-miR-3089-5p
- mmu-miR-30e-5p
- mmu-miR-324-3p
- mmu-miR-340-5p
- mmu-miR-345-3p
- mmu-miR-34a-5p
- mmu-miR-34b-5p
- mmu-miR-34c-5p
- mmu-miR-376c-3p
- mmu-miR-412-3p
- mmu-miR-449a-5p
- mmu-miR-449b
- mmu-miR-449c-5p
- mmu-miR-463-3p
- mmu-miR-465a-5p
- mmu-miR-465b-5p
- mmu-miR-465c-5p
- mmu-miR-466b-3p
- mmu-miR-466c-3p
- mmu-miR-466p-3p
- mmu-miR-5107-5p
- mmu-miR-5116
- mmu-miR-5135
- mmu-miR-541-5p
- mmu-miR-590-5p
- mmu-miR-665-3p
- mmu-miR-686
- mmu-miR-703
- mmu-miR-706
- mmu-miR-709
- mmu-miR-7b-5p
- mmu-miR-804
